Set: REACTOME_FOXO_MEDIATED_TRANSCRIPTION_OF_CELL_CYCLE_GENES
Species: Mus musculus
Database: MSigDB 2026.2.Mm, Reactome pathways
Description: FOXO-mediated transcription of cell cycle genes
Exact source: R-MMU-9617828

Members (7):
- Foxg1 (forkhead box G1)
- Foxo1 (forkhead box O1)
- Foxo3 (forkhead box O3)
- Foxo4 (forkhead box O4)
- Smad2 (SMAD family member 2)
- Smad3 (SMAD family member 3)
- Smad4 (SMAD family member 4)
